Disease: Behavioural and psychiatric symptoms of dementia
Species: Homo sapiens
Database: DisGeNET, all sources
UMLS: C1868717
Class: Mental or Behavioral Dysfunction

Score below 0.1, mostly text-mined (14):
APOE, SLC6A4, ACHE, CRYBG1, CDR1, COMT, DRD3, HTR2A, SLC6A3, AURKB, AIM2, CD2AP, SLC45A2, STIN2-VNTR
